Gene set: 18922970-Table1c
Species: Homo sapiens
Database: Harmonizome dataset GeneSigDB Published Gene Signatures
Study: PMID:18922970
Link: http://genesigdb.org/genesigdb/signaturedetail.jsp?signatureId=18922970-Table1c
Set type: PubMedID
Association: gene-PubMedID associations by PubMedID of publication reporting gene signature
Measurement: association by data aggregation

Genes (19):
- UNC5B (unc-5 netrin receptor B)
- P3H2 (prolyl 3-hydroxylase 2)
- CKMT1B (creatine kinase, mitochondrial 1B)
- S100A14 (S100 calcium binding protein A14)
- TFCP2L1 (transcription factor CP2 like 1)
- TACSTD2 (tumor associated calcium signal transducer 2)
- KRT17 (keratin 17)
- MAL2 (mal, T cell differentiation protein 2)
- SFRP1 (secreted frizzled related protein 1)
- TP63 (tumor protein p63)
- EPCAM (epithelial cell adhesion molecule)
- LRATD2 (LRAT domain containing 2)
- TNNI2 (troponin I2, fast skeletal type)
- CDH1 (cadherin 1)
- EPN3 (epsin 3)
- OVOL2 (ovo like zinc finger 2)
- SULF2 (sulfatase 2)
- PPP1R14C (protein phosphatase 1 regulatory inhibitor subunit 14C)
- LAD1 (ladinin 1)
